Phenotype: repetitive transgene expression reduced
Species: Caenorhabditis elegans
Database: WormBase phenotype annotations
Description: Animals exhibit reduced expression of repetitive exogenous DNA compared to control.
Identifier: WBPhenotype:0002438
Parent terms: is a repetitive transgene expression variant

Genes whose perturbation gives this phenotype (1):
- tam-1 (RING-type domain-containing protein): (allele) WBPaper00003822
